Gene set: regulation of cellular response to stress
Species: Homo sapiens
Database: Harmonizome dataset GO Biological Process Annotations 2015
Description: Any process that modulates the frequency, rate or extent of a cellular response to stress. Cellular response to stress is a change in state or activity of a cell (in terms of movement, secretion, enzyme production, gene expression, etc.) as a result of a stimulus indicating the organism is under stress. The stress is usually, but not necessarily, exogenous (e.g. temperature, humidity, ionizing radiation). (Gene Ontology, GO_0080135)
Link: http://amigo.geneontology.org/amigo/term/GO:0080135
Set type: biological process

Genes (457):
ABL1, ABRAXAS1, ACKR3, AIDA, AJUBA, AKT1, AKT1S1, AMBP, AMBRA1, ANKRD1, ANKRD6, APBB1, APEX1, ARHGEF2, ARL6IP5, ATF4, ATG7, ATM, ATR, AXIN1, AXIN2, BABAM1, BABAM2, BAG5, BAK1,
BAX, BCL2L1, BCL2L11, BCL2L12, BCL6, BCLAF1, BDKRB2, BECN1, BIRC7, BMAL1, BMP2, BMP7, BMPR1A, BRCA1, BRCC3, CAMK2A, CAMK2B, CAMK2D, CAMK2G, CARD9, CASP9, CAV3, CCAR2, CCL19, CCL21,
CCN2, CCR7, CD27, CD34, CD36, CD44, CD74, CDC42, CDK6, CDK9, CDKN2A, CDKN2D, CEBPG, CHEK1, CHMP4A, CHMP4B, CHORDC1, CLN3, CLU, COPS5, CREB3, CREB3L1, CREBBP, CRY1, CUL4A,
CXCL12, DAB2, DAB2IP, DACT1, DAXX, DBNL, DDIT3, DDX39B, DDX5, DEK, DIXDC1, DNAJA1, DNAJB1, DUSP10, DUSP15, DUSP19, DUSP22, DUSP3, DVL2, DVL3, DYRK1A, EDA2R, EDN1, EEF1E1, EGFR,
EIF2AK1, EIF2AK2, EIF2AK3, ELAPOR1, ELL3, EP300, EPHA4, EPHB1, EPO, ERCC6, ERN1, EYA1, EYA3, F2RL1, FBH1, FBLN5, FBXW7, FCER1A, FECH, FEM1B, FGF10, FGF19, FIGN, FIGNL1, FKBP1B,
FKBP4, FKTN, FLT4, FOXM1, FOXO1, FZD10, FZD4, FZD5, FZD7, FZD8, GAB1, GADD45A, GADD45B, GADD45G, GPR37, GPR37L1, GPS2, GPX1, GREM1, GRIK2, GRINA, GSK3B, GSTP1, H2AX, HACD3,
HDAC3, HDAC6, HERPUD1, HGF, HIC1, HIF1A, HIPK2, HIPK3, HMGA1, HMGA2, HMGCR, HP, HRAS, HSBP1, HSF1, HSP90AA1, HSP90AB1, HSPA1L, HSPA8, HSPB1, HTRA2, HYOU1, IER3, IFT20, IFT88,
IGBP1, IGF1R, IKBKG, IL1A, IL1B, IL1RN, IL26, ING2, INS, ITCH, KDM1A, KLK8, KMT5A, LARP1, LRRK2, LTBR, LYN, LZTS1, MAGI3, MAP2K1, MAP2K2, MAP2K4, MAP2K7, MAP3K1, MAP3K10,
MAP3K11, MAP3K2, MAP3K20, MAP3K21, MAP3K3, MAP3K4, MAP3K5, MAP3K6, MAP3K7, MAP3K9, MAP4K1, MAP4K2, MAP4K4, MAP4K5, MAPK1, MAPK3, MAPK7, MAPK8IP1, MAPK8IP2, MAPK8IP3, MAPK9, MAPKAPK2, MARVELD3, MBIP, MCL1,
MDFI, MDFIC, MDM2, MECOM, MEN1, MET, MGMT, MID1, MIF, MINK1, MLST8, MMP3, MSX1, MTOR, MUC1, MUL1, MYC, NACC2, NBR1, NCK1, NCOR1, NDEL1, NEK4, NEK6, NFE2L2,
NKX3-1, NME5, NOD1, NOD2, NOL3, NONO, NOX1, NPAS2, NPC1, NPM1, NRBP2, NRK, NSD2, NSMCE1, NSMCE4A, NTRK3, NUAK1, NUDT16, OMG, OPA1, OTUB1, P4HB, PAFAH1B1, PAFAH1B2, PAK1,
PARK7, PARPBP, PBK, PDCD10, PDCD4, PDIA2, PDILT, PDX1, PER1, PGAP2, PIAS4, PIK3R1, PINK1, PKN1, PLA2R1, PLCB1, PMAIP1, PML, PNPT1, POLH, POLQ, PPEF2, PPP4C, PPP4R2, PRDX1,
PRKAA2, PRKCD, PRKCG, PRKN, PSMD10, PTGES3, PTK2B, PYCARD, PYCR1, QSOX1, RAB12, RAB1B, RAB33A, RAB33B, RAB7A, RACK1, RAD51, RAD51AP1, RAD52, RAD9A, RALB, RAP2A, RFWD3, RINT1, RIPK1,
RIPK2, RNASEH2B, RNF168, RNF169, RNF5, RNF8, RPA1, RPA2, RPA3, RPS3, RPTOR, RSL1D1, RTEL1, RWDD3, SASH1, SCARF1, SCFD1, SCOC, SDCBP, SELENOS, SEMA4C, SENP2, SERINC3, SERPINB3, SERPINF2,
SETMAR, SFPQ, SFRP1, SFRP2, SFRP5, SH3RF1, SIRT1, SIRT6, SKIL, SMURF1, SMYD2, SNAI1, SNAI2, SNCA, SOD1, SOD2, SPAG9, SPIDR, SPOP, SPP1, SPRED1, SPRED2, SQSTM1, STEAP3, STK24,
STK25, STK26, STK3, SUPT5H, SYK, SYVN1, SZT2, TAF9, TAF9B, TAOK1, TAOK2, TAOK3, TBC1D14, TERF2, TERF2IP, TERT, TEX15, TGFB2, THOC1, THOC5, TIGAR, TIRAP, TLR3, TLR4, TLR6,
TLR9, TMBIM6, TMEM161A, TNF, TNFRSF11A, TNFSF11, TNIK, TNR, TNXB, TP53, TP73, TPD52L1, TPT1, TRAF2, TRAF4, TRAF6, TRAP1, TRIAP1, TRIM13, TRIM28, TRIM32, TRIP12, TWIST1, TXN, UBE2N,
UBE2V2, UBQLN1, UBR5, UIMC1, ULK1, ULK4, UNC5CL, USP1, USP19, USP47, VANGL2, VASH1, VEGFA, VNN1, WAC, WDFY3, WFS1, WNT16, WNT5A, WNT7A, WNT7B, XBP1, XDH, YBX3, YWHAE,
ZEB2, ZKSCAN3, ZMYND11, ZNF277, ZNF385A, ZNF622, ZNF675
